GO term: nitrile biosynthetic process
Species: Arabidopsis thaliana
Database: Gene Ontology annotations
Description: The chemical reactions and pathways resulting in the formation of a nitrile, an organic compound containing trivalent nitrogen attached to one carbon atom.
Identifier: GO:0080028
Parent terms: is a biosynthetic process; is a nitrile metabolic process
Aspect: biological process
Evidence codes: IBA biological aspect of ancestor; IDA direct assay; IEA electronic annotation; IMP mutant phenotype

Genes annotated directly (7):
- AT3G07720 (Galactose oxidase/kelch repeat superfamily protein): involved in, IBA; IEA
- ESP: involved in, IMP PMID:23999604; IBA; IEA
- NSP1 (nitrile specifier protein 1): acts upstream of or within, IDA PMID:18987211 | involved in, IEA; IBA
- NSP2 (nitrile specifier protein 2): acts upstream of or within, IDA PMID:18987211 | involved in, IEA; IBA
- NSP3 (nitrile specifier protein 3): acts upstream of or within, IDA PMID:18987211 | involved in, IEA; IBA
- NSP4 (nitrile specifier protein 4): acts upstream of or within, IDA PMID:18987211 | involved in, IBA; IEA
- NSP5 (nitrile specifier protein 5): acts upstream of or within, IDA PMID:18987211 | involved in, IBA; IEA
